Set: Regulation of Isotype Switching (GO:0045191)
Species: Homo sapiens
Database: Enrichr library GO Biological Process 2026
Set type: genes annotated to a Gene Ontology biological process
Resource: http://www.geneontology.org/

Genes (16):
HMCES, IL10, IL4, KMT5B, KMT5C, MAD2L2, PARP3, PAXIP1, RIF1, SHLD1, SHLD2, SHLD3, SLC15A4, SUPT6H, TFRC, TP53BP1
